Phenotype: decreased B-1a cell number
Species: Mus musculus
Database: Mouse Genome Informatics, Mammalian Phenotype annotations of single-gene genotypes
Description: reduced number of the B-1 B cell subset bearing the CD5 surface marker
Identifier: MP:0008168
Synonyms: decreased number of B-1a cells; reduced B-1a cell number
Parent terms: is a decreased B-1 B cell number; is a abnormal B-1a B cell morphology
Child terms with annotated genes: absent B-1a cells (8)

Genes whose perturbation gives this phenotype (41):
- Arhgap17 (Rho GTPase activating protein 17): Arhgap17<tm1b(EUCOMM)Wtsi>/Arhgap17<tm1b(EUCOMM)Wtsi>
- Arid3a (AT-rich interaction domain 3A): Arid3a<tm1Pwt>/Arid3a<tm1Pwt> PMID:21199920
- Atp11c (ATPase, class VI, type 11C): Atp11c<ambr>/Y PMID:21423173
- Bach2 (BTB and CNC homology, basic leucine zipper transcription factor 2): Bach2<tm1b(EUCOMM)Wtsi>/Bach2<tm1b(EUCOMM)Wtsi>
- Blnk (B cell linker): Blnk<tm1Achn>/Blnk<tm1Achn> PMID:10583957
- Card11 (caspase recruitment domain family, member 11): Card11<M4Btlr>/Card11<M4Btlr>; Card11<M4Btlr>/Card11<+>; Card11<m8Btlr>/Card11<m8Btlr>; 1 more
- Cd6 (CD6 antigen): Cd6<tm1Linf>/Cd6<tm1Linf> PMID:27909060
- Cd79a (CD79A antigen (immunoglobulin-associated alpha)): Cd79a<tm6Cgn>/Cd79a<tm6Cgn> PMID:16860757; Cd79a<tm1.1Cgn>/Cd79a<tm1.1Cgn> PMID:16818674; Cd79a<tm5.1Cgn>/Cd79a<tm5.1Cgn> PMID:17420268
- Cd79b (CD79B antigen): Cd79b<tm1Gzmn>/Cd79b<tm1Gzmn> PMID:16818674; Cd79b<tm3Mnz>/Cd79b<tm3Mnz> PMID:15024049
- Cd81 (CD81 antigen): Cd81<tm1Geha>/Cd81<tm1Geha> PMID:9380722
- Cdh17 (cadherin 17): Cdh17<tm1Ohn>/Cdh17<tm1Ohn> PMID:15688343
- Cr2 (complement receptor 2): Cr2<tm1Crr>/Cr2<tm1Crr> PMID:10779753; Cr2<tm1.1Jhws>/Cr2<tm1.1Jhws> PMID:23733878
- Dapp1 (dual adaptor for phosphotyrosine and 3-phosphoinositides 1): Dapp1<tm1Mnz>/Dapp1<tm1Mnz> PMID:14563325
- Dock2 (dedicator of cyto-kinesis 2): Dock2<M12Btlr>/Dock2<M12Btlr>
- Fgfr4 (fibroblast growth factor receptor 4): Fgfr4<M1Btlr>/Fgfr4<M1Btlr>
- Hax1 (HCLS1 associated X-1): Hax1<tm1.1Gach>/Hax1<tm1.1Gach> PMID:20865787
- Igh (immunoglobulin heavy chain complex): Igh<tm2.1Hws>/Igh<tm2.1Hws> PMID:16754718; Igh<tm1.2Rsky>/Igh<tm1.2Rsky> PMID:17420268; Igh<tm2.1Hws>/Igh<tm2.1Hws> PMID:19050258; 1 more
- Igh-J (immunoglobulin heavy chain, joining region): Igh-J<tm2.1(4E10)Lave>/Igh-J<tm2.1(4E10)Lave> PMID:23825311; Igh-J<tm3.1(48d)Lave>/Igh-J<tm3.1(48d)Lave> PMID:23825311
- Ikzf1 (IKAROS family zinc finger 1): Ikzf1<tm1Kast>/Ikzf1<tm1Kast> PMID:11870616; Ikzf1<tm1.1Smale>/Ikzf1<tm1.1Smale> PMID:24013668
- Il6st (interleukin 6 signal transducer): Il6st<tm2Thir>/Il6st<tm2Thir> PMID:10661409
- Klhl14 (kelch-like 14): Klhl14<tm1.1Jyw>/Klhl14<+> PMID:29939266
- Nedd9 (neural precursor cell expressed, developmentally down-regulated gene 9): Nedd9<m1Btlr>/Nedd9<m1Btlr>
- Nfkb1 (nuclear factor of kappa light polypeptide gene enhancer in B cells 1, p105): Nfkb1<M5Btlr>/Nfkb1<M5Btlr>
- Nfkbid (nuclear factor of kappa light polypeptide gene enhancer in B cells inhibitor, delta): Nfkbid<m1Btlr>/Nfkbid<m1Btlr> PMID:22761313
- Niban3 (niban apoptosis regulator 3): Niban3<tm1Jyw>/Niban3<tm1Jyw> PMID:31412363
- Pik3ap1 (phosphoinositide-3-kinase adaptor protein 1): Pik3ap1<m2Btlr>/Pik3ap1<m2Btlr>
- Pik3cd (phosphatidylinositol-4,5-bisphosphate 3-kinase catalytic subunit delta): Pik3cd<m2Btlr>/Pik3cd<m2Btlr>
- Pik3r1 (phosphoinositide-3-kinase regulatory subunit 1): Pik3r1<m1Btlr>/Pik3r1<m1Btlr>; Pik3r1<M2Btlr>/Pik3r1<+>
- Plcg2 (phospholipase C, gamma 2): Plcg2<M3Btlr>/Plcg2<M3Btlr>
- Plcl2 (phospholipase C-like 2): Plcl2<tm1Tta>/Plcl2<tm1Tta> PMID:14517301
- Pnp (purine-nucleoside phosphorylase): Pnp<m2Btlr>/Pnp<m2Btlr>
- Prkcb (protein kinase C, beta): Prkcb<tm1Tara>/Prkcb<tm1Tara> PMID:8670417; Prkcb<tilc>/Prkcb<tilc> PMID:23552399
- Prkdc (protein kinase, DNA activated, catalytic polypeptide): Prkdc<M9Btlr>/Prkdc<M9Btlr>; Prkdc<M9Btlr>/Prkdc<+>
- Ptprc (protein tyrosine phosphatase receptor type C): Ptprc<m2Btlr>/Ptprc<m2Btlr>; Ptprc<m3Btlr>/Ptprc<m3Btlr>; Ptprc<M6Btlr>/Ptprc<M6Btlr>
- Rac2 (Rac family small GTPase 2): Rac2<M2Btlr>/Rac2<M2Btlr>; Rac2<M2Btlr>/Rac2<+>; Rac2<m3Btlr>/Rac2<m3Btlr>; 2 more
- Sema4d (sema domain, immunoglobulin domain (Ig), transmembrane domain (TM) and short cytoplasmic domain, (semaphorin) 4D): Sema4d<tm1Kik>/Sema4d<tm1Kik> PMID:11114376
- Sfn (stratifin): Sfn<tm1Mak>/Sfn<tm1Mak> PMID:21205887
- Spi1 (Spi-1 proto-oncogene): Spi1<tm1.3Dgt>/Spi1<tm1.3Dgt> PMID:16311598
- Themis (thymocyte selection associated): Themis<m1Btlr>/Themis<m1Btlr>
- Tlr8 (toll-like receptor 8): Tlr8<tm1Vlcg>/Tlr8<tm1Vlcg> PMID:20811154
- Zeb1 (zinc finger E-box binding homeobox 1): Zeb1<m1Btlr>/Zeb1<m1Btlr> PMID:22761313

Further genes annotated to more specific terms (3):
- Malt1 (MALT1 paracaspase)
- Ets1 (Ets proto-oncogene 1, transcription factor)
- Btk (Bruton agammaglobulinemia tyrosine kinase)
